NOP9 (Homo sapiens): relations recorded in curated interaction databases

NOP9 interacts with ADORA2B (BioGRID) [PMID 33961781]; AMIGO1 (BioGRID) [PMID 33961781]; AVPR2 (BioGRID) [PMID 33961781]; B3GAT3 (BioGRID) [PMID 26186194, 33961781]; BCAR1 (BioGRID) [PMID 33001583]; BCCIP (IntAct/BioGRID) [PMID 26496610]; BMAL2 (IntAct/BioGRID) [PMID 26496610]; BSG (BioGRID) [PMID 26186194]; BTNL9 (BioGRID) [PMID 33961781]; BYSL (IntAct/BioGRID) [PMID 26186194, 28514442, 33961781]; C11orf87 (BioGRID) [PMID 33961781]; C3orf18 (BioGRID) [PMID 33961781]; CBX5 (IntAct/BioGRID) [PMID 26496610]; CCDC8 (BioGRID) [PMID 24711643]; CD70 (IntAct/BioGRID) [PMID 28514442, 33961781]; CDCA8 (IntAct/BioGRID) [PMID 26496610]; CDYL (IntAct/BioGRID) [PMID 26496610]; CENPB (IntAct/BioGRID) [PMID 26496610]; CEP44 (IntAct/BioGRID) [PMID 26496610]; CHST5 (BioGRID) [PMID 33961781]; CHST8 (BioGRID) [PMID 26186194]; CIT (BioGRID) [PMID 31586073]; CSNK2A2 (BioGRID) [PMID 35271311]; CTTN (IntAct/BioGRID) [PMID 26496610]; CX3CL1 (BioGRID) [PMID 33961781].
NOP9 interacts with CXCR4 (BioGRID) [PMID 33961781]; CYB5B (BioGRID) [PMID 33961781]; DDRGK1 (BioGRID) [PMID 32807901]; DGCR2 (BioGRID) [PMID 33961781]; DNAJC13 (IntAct/BioGRID) [PMID 26496610]; DOT1L (BioGRID) [PMID 35850772]; E2F4 (BioGRID) [PMID 35253629]; EFNB1 (BioGRID) [PMID 33961781]; EIF4ENIF1 (BioGRID) [PMID 34133714]; ENDOV (IntAct/BioGRID) [PMID 26496610]; EP300 (BioGRID) [PMID 33742100]; EPHA1 (IntAct/BioGRID) [PMID 28514442, 33961781]; ESR2 (BioGRID) [PMID 29509190]; EXT2 (IntAct/BioGRID) [PMID 28514442, 33961781]; FAM234A (BioGRID) [PMID 33961781]; FAM83H (IntAct/BioGRID) [PMID 26496610]; FBXW11 (IntAct/BioGRID) [PMID 28514442]; FOXL1 (IntAct/BioGRID) [PMID 25609649]; GLI4 (BioGRID) [PMID 33961781]; GYPA (BioGRID) [PMID 33961781]; H1-2 (BioGRID) [PMID 33961781]; H1-4 (BioGRID) [PMID 33961781]; H4C1 (BioGRID) [PMID 30804502]; H4C11 (BioGRID) [PMID 30804502]; H4C12 (BioGRID) [PMID 30804502].
NOP9 interacts with H4C13 (BioGRID) [PMID 30804502]; H4C14 (BioGRID) [PMID 30804502]; H4C15 (BioGRID) [PMID 30804502]; H4C16 (BioGRID) [PMID 30804502]; H4C2 (BioGRID) [PMID 30804502]; H4C3 (BioGRID) [PMID 30804502]; H4C4 (BioGRID) [PMID 30804502]; H4C5 (BioGRID) [PMID 30804502]; H4C6 (BioGRID) [PMID 30804502]; H4C8 (BioGRID) [PMID 30804502]; H4C9 (BioGRID) [PMID 30804502]; HCST (BioGRID) [PMID 33961781]; HNRNPCL2 (BioGRID) [PMID 33961781]; IGBP1 (IntAct/BioGRID) [PMID 26496610]; IGF2R (BioGRID) [PMID 33961781]; IMPDH1 (BioGRID) [PMID 26344197]; IMPDH2 (BioGRID) [PMID 26344197]; JUN (IntAct) [PMID 25609649]; KLRG2 (BioGRID) [PMID 33961781]; LCOR (IntAct/BioGRID) [PMID 26496610]; LDLRAD1 (BioGRID) [PMID 33961781]; LIN28A (BioGRID) [PMID 33961781]; LIN28B (BioGRID) [PMID 33961781]; LPAR1 (BioGRID) [PMID 26186194]; LRRC4C (IntAct/BioGRID) [PMID 28514442, 33961781].
NOP9 interacts with MAGEB2 (BioGRID) [PMID 33961781]; MEN1 (BioGRID) [PMID 35850772]; MME (IntAct) [PMID 23289620]; MRPL15 (IntAct/BioGRID) [PMID 26496610]; MYBBP1A (BioGRID) [PMID 33961781]; NCL (IntAct/BioGRID) [PMID 26496610]; NIFK (BioGRID) [PMID 26186194]; NLE1 (IntAct/BioGRID) [PMID 26496610]; OASL (BioGRID) [PMID 33961781]; ORC3 (IntAct/BioGRID) [PMID 26496610]; P2RY6 (IntAct/BioGRID) [PMID 30833792]; PACC1 (IntAct/BioGRID) [PMID 28514442, 33961781]; PAXIP1 (BioGRID) [PMID 22990118]; PDCD11 (BioGRID) [PMID 33961781]; PDGFRB (IntAct/BioGRID) [PMID 28514442, 33961781]; PLEKHA4 (BioGRID) [PMID 31091453]; PNMA8A (BioGRID) [PMID 33961781]; POLR1C (BioGRID) [PMID 26344197]; POLR1D (BioGRID) [PMID 26344197]; PRR3 (BioGRID) [PMID 33961781]; PRSS23 (IntAct/BioGRID) [PMID 26496610]; PTGER3 (IntAct/BioGRID) [PMID 26186194, 28514442, 33961781]; RBM19 (BioGRID) [PMID 33961781]; RBM47 (BioGRID) [PMID 33961781]; RBM8A (IntAct/BioGRID) [PMID 26496610].
NOP9 interacts with RC3H1 (BioGRID) [PMID 30209976]; RC3H2 (BioGRID) [PMID 30209976]; RIGI (BioGRID) [PMID 32513696]; RNF4 (BioGRID) [PMID 29180619]; RPL23A (BioGRID) [PMID 33961781]; RPS13 (BioGRID) [PMID 33961781]; RPS14 (IntAct/BioGRID) [PMID 28514442]; RPS16 (BioGRID) [PMID 33961781]; RPS3A (IntAct/BioGRID) [PMID 26496610]; RPS6 (IntAct/BioGRID) [PMID 26496610]; RPS8 (IntAct/BioGRID) [PMID 26496610]; RSL1D1 (BioGRID) [PMID 33961781]; S1PR4 (BioGRID) [PMID 33961781]; SCN2B (BioGRID) [PMID 26186194]; SEC62 (BioGRID) [PMID 33961781]; SIGLECL1 (IntAct/BioGRID) [PMID 28514442, 33961781]; SLC30A4 (BioGRID) [PMID 26186194]; SPINT2 (IntAct/BioGRID) [PMID 26186194, 28514442, 33961781]; STAU1 (BioGRID) [PMID 30948266]; SURF4 (IntAct/BioGRID) [PMID 26496610]; TCF20 (IntAct/BioGRID) [PMID 26496610]; TMEM9 (BioGRID) [PMID 33961781]; TNFSF12 (BioGRID) [PMID 33961781]; TRIM28 (BioGRID) [PMID 29955894]; TRIM67 (BioGRID) [PMID 36215168].
NOP9 interacts with TYROBP (BioGRID) [PMID 33961781]; UBE2O (BioGRID) [PMID 34921745]; UXS1 (IntAct/BioGRID) [PMID 28514442, 33961781]; VIPR2 (IntAct/BioGRID) [PMID 28514442, 33961781]; ZBTB47 (BioGRID) [PMID 33961781]; ZNF668 (BioGRID) [PMID 33961781]; ZRANB1 (BioGRID) [PMID 35944360].